# TFE3 (transcription factor binding to IGHM enhancer 3)

Organism: Homo sapiens
Source: ChIP-Atlas target genes
Method: ChIP-seq peaks within 1 kb of the transcription start site, averaged over public experiments; at most 1,000 genes are listed

Genes ranked by mean peak score (1000):
KLHL12, UBE2Q1, KAT5, WASHC2C, ILF3, RIMOC1, SLC45A4, SLC36A1, GET4, TRIB1, BAX, LAMTOR1, SPNS1, LRRC37A3, GSTP1, LAMP1, AFF4, MTRNR2L8, TRAPPC2L, GALNS, PLD3, C19orf47, DVL2, RAD9A, SIRT1,
WASHC5, NSMCE2, HEXA, MB, ZNF292, UBE2B, CDKL3, WASHC2A, CLN3, RAB3GAP2, WDR62, THAP8, MCOLN1, TADA1, ATP6V0D1, SAE1, XYLB, ATP6V1G1, BLOC1S1, CUL5, IRF9, NAPA, TMEM116, ERP29, LONP1,
CATSPERD, CCNT1, SPOCD1, USP32, VPS33A, PICALM, SUPV3L1, VPS26A, SLC33A1, TBC1D30, SNRPA, ACTMAP, ZNF84, NUP188, DOLK, ARFGEF2, RBM15, HPS5, GTF2H1, SLC25A32, DCAF13, PHF3, PRMT3, BROX, AIDA,
RRAGC, GAA, THRAP3, USP9X, EMC2, TOM1L2, DRC3, DNAJC16, TNFAIP3, ZNF512, GNB2, DNPEP, CDK4, MRPS2, PIERCE1, PAX9, MARCHF8, ALG1, TNPO2, GNS, ZC3H11A, UBE4B, ATOSA, MTRNR2L2, ATP6V1H,
COMMD4, CELSR3, OSGEP, APEX1, RAB5A, EFHB, TRMO, RNASEK, EPC1, MTHFR, CLCN6, KIAA0513, SGO1, NUDCD3, STAT6, MED28, DIP2B, RC3H2, DCTN4, BPTF, LNPK, STX4, VPS26C, ORAI1, DENND6A,
KCNAB2, SUB1, TEN1, ACOX1, GFI1B, ATP6V0B, PIP4P1, SBNO1, ZC3H18, USP28, RSPRY1, PSME3IP1, AP5Z1, PMVK, SREK1, TTC39A, DEPDC1, AGTRAP, ZFYVE26, HES1, CYP20A1, FDX2, RNF146, TSC2, NTHL1,
HID1, RFESD, H3-3B, CNPPD1, PTBP1, UBAP2L, LTAP1, CHMP4A, RETREG2, GLYATL1, QTRT1, ARL8B, MRPL27, EME1, RPUSD4, SIRAL1, MFSD1, SEPTIN9, TTC3, XKR9, LACTB2, WWP2, DHPS, LGALS8, PRRT1B,
PIGP, FNDC3A, AHCY, CHAF1A, EIF4B, ANKRD12, RNF220, SERF2, U2SURP, COMMD9, CAPN10, HACL2, HSD17B14, ACAD9, TAF6L, FAM13A, DHDDS, CMTR2, TRUB2, COQ4, TDG, CLCN7, TNK2, CLTA, MORC2,
ZNF789, MIGA2, HNRNPA3, RRAGB, WDR74, GABARAP, NTMT1, KDM4C, FAM117A, HBP1, CEP162, PERCC1, RGPD5, RGPD6, BOD1, HAPSTR1, ZNF324, ACOT2, NEU1, SLC25A6, HSPBAP1, FLCN, STK4, CDK20, AMZ2,
FNIP1, WDR81, TMEM258, FEN1, HS1BP3, TSC1, SLC35F6, TOM1, PIP4K2C, RBPJ, LIN52, ALDH6A1, TIMM13, ZNF322, CDK7, PLBD2, PABPN1, KRT4, PPT1, DNPH1, EIF2S1, ATP6V1D, UBE3D, SOCS2, VPS11,
VAC14, CALR, YTHDF1, HNRNPH2, MTCH2, RANBP2, UTP11, FUT1, NPAS4, TSR3, GNPTG, FMR1, SYNRG, CUTA, OTUD3, ASPSCR1, DUSP1, SCAF11, MTCH1, SPG11, RITA1, DDX54, RPS28, NDUFA7, ZNF367,
LATS2, COMMD8, PRKCSH, ODAD3, PET117, KAT14, SAXO2, EFL1, UBAP2, SLC35B2, PPM1H, RAB7A, ATP6V1C1, TIGD6, HMGXB3, NEURL2, CTSA, SLC25A51, SYBU, RMC1, AHCYL2, COMTD1, AKAP10, SNRPE, HNRNPD,
RAB21, MFF, CCAR1, SLC3A2, CENPN, HINFP, EIF4G1, TBC1D13, MBD6, SPPL3, GZF1, UBN1, GLYR1, MICU1, STMN1, RMND1, DCPH1, RAD23A, PATL1, TOMM20, CSTB, TMEM71, PHF20L1, TOP3A, SMCR8,
OGDHL, PCM1, PIAS4, AATF, SLC35A5, ATG3, RGL1, MATCAP2, TSLIG1, RBBP4, SSTR5, SLC25A13, FAF1, CD164, WBP2, CCDC125, ETV1, OSBPL8, SOCS5, PRRC2C, GLRA1, SNIP1, TPRA1, CIZ1, ATP6V0E1,
WDR75, DNAJC11, UQCRC2, INKA2, TNRC6B, LMTK2, BHLHE40, TTC6, FOXA1, LRRC37B, GIT2, HDAC4, PGC, SLC26A2, GBA1, ZNF507, RLF, NCKAP1, MTA3, KCNG3, EEF2, MAFA, SGMS1, NAMPT, TEX10,
VPS13C, STX6, LARP1, MYRIP, ANKHD1-EIF4EBP3, ANKHD1, MAFG, ASXL2, NUTM1, NOP10, SNX13, NRL, MAPK3, MITD1, APOB, ZBTB40, HPS1, NHLRC1, HIBADH, CREBRF, IQSEC3, WASHC4, OSBP2, COPS7A, APP,
ARPC5, LSM14B, CC2D1B, RRP1, ZZZ3, FITM2, VPS8, TIPARP, SUMF1, EIF1B, RBM19, SUPT16H, CASKIN2, IFT38, SCO2, LAMTOR4, HOXC5, RCOR3, HNRNPF, MIEN1, SACK1A, IBA57, TLE3, RELB, C7orf25,
BNIP3, NAA50, ATP6V1A, EXOG, THAP6, UBA52, ANKRD28, TTC21B, FAM107B, HOXA3, MAPK1, ZFP91, UEVLD, FKBP5, XKR7, TMEM9, CCNG2, RCAN3, ZNF24, PLEKHG2, DYRK1A, ARL2, ATP2B1, TPP1, CHM,
BLOC1S6, GFM1, NAGLU, NFX1, EXD1, CHP1, LDAH, VGF, MED13, CNNM2, SCAND1, THNSL1, COLEC11, GOLT1A, SRRM1, SRI, ELF3, MCUR1, TRPC4AP, SNAP29, PI4KA, RHOH, TBC1D5, ABTB2, EFTUD2,
DNAAF19, ATF4, U2AF2, SSR3, GUF1, GTF2A1, TPTE2, TSFM, CACYBP, CBFA2T2, ARL4A, HEATR1, UROD, HECTD3, GATAD1, EPB41L4B, BSG, TOGARAM1, KLHL28, PCDH1, MICOS13, HSD11B1L, PRORP, PPP2R3C, COA7,
ESCO1, ANP32E, TOX4, RAB2B, NRBF2, RGS22, VPS35L, GMNN, RBBP8NL, RNF14, CD55, NPTN, ANKRD6, TRAPPC8, UVRAG, MRPS18C, HELQ, STX3, SHBG, SCAPER, MCRIP1, GTF2IRD2B, AMDHD2, RNF43, EPS8,
MAPKAPK3, SPART, ANKRD36C, ANK3, GNA13, ZNF485, RAD50, FAM217B, OGDH, RAD52, CLTC, CHD1L, IGSF9, NME1-NME2, NME1, DHRS13, COG2, MYO18A, KHK, MRPL38, ECT2, XPNPEP3, ST13, TCEA2, S100A13,
HNRNPH1, H3-3A, FAM3C, DENND4B, ANKRD10, DIAPH1, PKP1, SERINC4, RHNO1, FOXM1, TRAPPC3, CPVL, CIPC, UQCC6, KEAP1, NOL8, CENPP, C19orf25, ANKRD36, SRRM3, PDGFB, STX16, NUPR1, TCAF2, PLK3,
CDC73, SLC25A38, SNRPC, DDIT3, SMIM29, PAFAH2, FAM133B, B9D1, EIF3A, DDX39A, NOL11, ZNF207, SLC31A2, OMA1, DAB1, MYL5, ATP5ME, RNF115, POLR3C, GRN, HAGH, FAHD1, WDR70, SLC38A7, D2HGDH,
UGT2B15, TOPORS, TZMP1, OVOL2, CRBN, TATDN1, NDUFB9, SLC37A4, GTPBP6, CACUL1, GSE1, LRRC58, RP1, RAB37, DLX2, COX7A2, SLMAP, CDIP1, ATF1, IGF2R, ADCK5, SLC60A2, PHF20, LSM5, MTARC1,
SMNDC1, MRPS15, SF3B1, SDHC, DECR1, FAAP20, ZNF3, TBL1X, PCOTH, MIPEP, NR4A1, POLR2C, CCNYL1, ANKRD36B, SMARCD2, CAMK2D, COXFA4L3, EIF3B, DPP8, ABCA3, SLC12A5, WDR19, ADK, GJC3, GALT,
STAG1, PDE12, SLC35E2A, NPC1, IL20, GLMP, PIK3CA, SLC12A6, RNF214, PCSK7, CSRP1, CENPM, NAGPA, M6PR, KLRG1, EIF2B5, FOXRED2, UTP3, RPL27, USP36, SKIC3, ARSK, DFFA, STK17A, NPEPPS,
PTPDC1, LRRC59, TPD52, ATP5MC2, ZMYM6, PIGU, XXYLT1, RGS9, SH2D5, SCNN1G, LFNG, SKIL, ZNF318, FMNL3, TIMM22, PARL, DDX20, IPO9, CREM, IP6K1, AARS2, SLC16A3, PPP3R1, DDT, MED23,
TMEM184A, HBQ1, TBCEL-TECTA, TBCEL, GPATCH3, TP53I3, WDR6, VPS41, MAPK1IP1L, GRM4, FUBP3, FAM241B, ARRDC2, SLC39A13, RBM15B, EIF2D, SDK1, ELP3, SF3A3, ORC4, MBD5, LTBR, EID2B, MLLT1, SLC61A1,
INTS1, ZNF354A, HEBP2, FBXL18, PSMD6, NPAT, ATM, NOL7, COIL, DLG2, TSEN54, TM7SF3, ASNS, POLR2J3, RPL5, SMIM8, LMBRD1, ZNF843, CCDC88C, RHEB, NUDT3, PATZ1, NET1, DAZAP2, RRP9,
RBBP6, PARP3, RPS14, MSH5, CCDC83, KIFC1, SCAP, EVPLL, CELF1, RINT1, PIK3C2B, POLR3E, SEMA5B, UTP18, MBTD1, RAB5IF, ACBD6, VPS37D, SOX12, SEPHS2, STT3B, OSGIN2, MGAT5B, LAMB3, SNX19,
ZC3H7A, SLC37A3, NECAP2, PLEKHG4, EIF3K, ARL6IP1, DCK, GALC, HPCA, ZC3H4, COMT, DENR, USP2, KLHL32, SF3A2, PLEKHJ1, CYP51A1, PLCB4, PPIF, CFAP54, ARHGDIA, C15orf61, DDX5, LUC7L2, ARHGAP24,
DNAJC22, AGFG1, PSMD3, HTR5A, MUC1, THAP12, GVQW3, TMED10, SEC24B, LRP10, HOXC13, RNF213, C1orf115, PRPF18, NBN, AKAP11, ADPRS, HNRNPDL, ENOPH1, ZNF274, MTMR6, PRKAB2, CCDC6, DDX18, ZNF280A,
HM13, API5, HERC5, TMEM169, PECR, ENOSF1, ATP13A3, TEF, EIF4A3, GTF2B, GPR160, GDF5, CCDC59, RBM4B, FDXACB1, CFAP68, GIGYF1, DHX34, CRH, IPO13, CYP3A43, SYCP2, KPTN, OSBPL6, HDGF,
FGFR4, EIF3C, TAS1R1, NOL9, THUMPD2, MATR3, AP2A2, ZFP62, NDUFA6, ATP7A, SLC11A2, G6PC3, ALKBH2, TTC7B, ATXN3, BIRC6, LPIN3, PARP1, SPDEF, COX14, ASB6, CAPN7, AHCYL1, UNC13D, ATF3,
ARHGEF17, SASH1, RPL19, SACK1D, CNEP1R1, RARS1, VPS18, ZNF219, MTERF1, COMMD3-BMI1, COMMD3, ELMO1, DACT3, TMEM181, TSSC4, LRRD1, SNX3, TRAPPC6A, BLOC1S3, PFDN4, MRPL36, IQGAP2, NSFL1C, PLD6, SGPL1,
CLCN5, CSPP1, MMP16, SC5D, TSLIG3C, CDK6, JPH1, USP15, DHX8, NOB1, CDC42SE1, SSBP1, KAT6A, TRIM25, STAT3, PAK2, FMO4, TMTC2, PPARD, DCTN1, TMEM201, SEC14L1, RAB8A, HMGCL, EFNA1,
SMIM12, ATIC, TBK1, UBE2D3, MLST8, SUGCT, MPLKIP, TPR, ODR4, SYCE3, NDUFAF3, DALRD3, PHKG1, NDUFAB1, METTL5, SPECC1, STAU2, RBIS, SRRD, MED4, HPS4, STIM1, PTK6, USH1G, OTOP2,
CCDC124, STT3A, RET, WDR41, UBE2S, ABLIM3, SLC35E2B, SLC39A1, ABCC5, MTM1, ATP8B2, FAM220A, ADAR, RNMT, MIMS1, CDC50A, PFKFB3, YTHDF2, BCAR3, TPM1, ARHGAP39, POU2F2, POP7, NKIRAS1, LIMS1,
LSS, HEY1, TPH2, FRG1, DOHH, NSG2, ABT1, PPFIBP2, SAAL1, RNLS, CCR7, RFX7, CATSPERG, ACCS, STAG2, MLX, TMEM106C, RABGGTA, TRMT112, PRDX5, ADAM15, RAD51D, KIF1B, HLCS, GCLM
